Phenotype: pituitary intermediate lobe hypoplasia
Species: Mus musculus
Database: Mouse Genome Informatics, Mammalian Phenotype annotations of single-gene genotypes
Description: decrease in the number of normal cells in normal arrangement in the pituitary intermediate lobe, typically resulting in decreased size
Identifier: MP:0008369
Synonyms: hypoplastic pituitary intermediate lobe
Parent terms: is a small pituitary intermediate lobe

Genes whose perturbation gives this phenotype (1):
- Slc6a3 (solute carrier family 6 (neurotransmitter transporter, dopamine), member 3): Slc6a3<tm1Mca>/Slc6a3<tm1Mca> PMID:9247269
